Organism: Homo sapiens
Source: Enrichr library Rare Diseases AutoRIF Gene Lists
Set type: genes associated with a disease
Resource: https://amp.pharm.mssm.edu/geneshot/

Genes (258):
RHOA, KCNQ1, WDPCP, INVS, PGD, DYNC2H1, CAST, S100B, FGFR3, MTOR, TMEM231, CEP55, OSM, WNT1, SIX1, DAG1, F2, BMP4, POR, GALE, DOLK, POMT1, SHH, APP, MSX2,
CSK, C2, BSND, SMS, MKS1, MKI67, ALX1, TGIF1, TCTN2, IFT20, TFAP2A, GCKR, ROR2, MTHFR, NEK8, NF2, COIL, PKD2, PAX6, SDHC, POLE, AGA, KDM6B, HK1, SAG,
SERPINE2, FGFR2, PAPPA, RAN, C7, PKHD1, KY, LPL, MPP4, TF, EYA1, INS, CHAT, TG, THBS1, FES, TDH, NPHP4, GAN, FYN, ATXN10, TCF3, TMEM67, MSN, POMT2,
INHA, LRP2, DSE, NID1, TMEM216, F10, COL15A1, KRT20, LAMB1, MECP2, RPGRIP1L, BBS1, FDPS, NF1, FKRP, TRH, INTU, C2CD3, FAS, TCTN3, GRHL2, ARX, FGF8, ADO, PAX3,
TP53, IFT172, MYO1D, GLI3, BBS7, ZFY, EVC2, ABR, TES, C3, MAK, B9D2, PTER, GLA, ADAMTS18, BBS4, DCD, MCC, ALX3, NUCLEOLIN, ARL13B, CPLANE1, COL18A1, KIAA0753, KRT7,
TYR, CPM, RAB11FIP4, AFM, MARS1, APC, NEK4, AIDA, HRC, AFP, CGA, GPI, CAPS, SMO, TMEM138, ERAS, EN1, LAMC1, ADM, ASL, IHH, TTPA, REN, RFX3, TCTN1,
FKTN, MSC, B9D1, EXOC3L2, KIF17, BBS2, RUNX2, C5, TMEM237, EPHA7, BBS5, VIP, MTRR, ZIC2, USH1G, SMARCC1, SACS, SIM1, HHEX, PAX1, SCD, CTH, TFAP2C, ERG, ALX4,
IFT74, NODAL, CAD, CPD, DVL1, EXOC4, PRKN, ABL1, MMD, MAL, NPHP1, DNAI3, CEP120, CECR2, STAM, DBP, CC2D2B, SIX3, POMC, FABP3, HP, KIT, OTP, CD34, GLI2,
AMT, DLX5, UNC119, VSX1, BORA, LGALS1, TMEM107, CEP20, SOX2, CC2D2A, MTHFD1, TTL, SRI, WNT5A, PRL, RAB8A, TET1, CEP290, PAX9, IFT46, NTS, CASP8, BCR, NSF, SUFU,
CASP3, POU5F1, CD1A, RBM38, NGFR, POMGNT1, AHI1, LEPR, FOLR2, PDE6B, FER, ARMC9, RMND5A, HSPG2, NANOG, RPGRIP1, PAX2, CSPP1, USH1C, MSX1, FGF2, MICAL3, BAD, IFT57, OFD1,
PCNA, PIP, INPP5E, CEP76, SP1, AIRE, GFAP, CELSR2

Set: Encephalocele
